Curated Gene Ontology annotations of one organism
Evidence codes: ISS sequence or structural similarity

glycerol kinase activity (molecular function, GO:0004370)
- glpK (Glycerol kinase): enables, ISS

extracellular region (cellular component, GO:0005576)
- hly (Listeriolysin O): located in, ISS

host cell membrane (cellular component, GO:0033644)
- hly: located in, ISS

host cell plasma membrane (cellular component, GO:0020002)
- hly: located in, ISS

glycerol metabolic process (biological process, GO:0006071)
- glpK: involved in, ISS

Organism: Listeria monocytogenes HCC23
